Regulator (lncRNA or gene): SNHG7 (small nucleolar RNA host gene 7)
Species: Homo sapiens
Database: LncTarD

Positively regulated targets (25):
- ABCG2 (ATP binding cassette subfamily G member 2 (JR blood group)): Non-small cell lung cancer, chemoresistance(+); PMID 31486493
- ATG12 (autophagy related 12): Lung adenocarcinoma, transcriptional regulation, chemoresistance(+);cell autophagy(+);cell proliferation(+);apoptosis process(-);PI3K/AKT signaling pathway(+);macrophage polarization(+); PMID 34715254
- ATG5 (autophagy related 5): Lung adenocarcinoma, transcriptional regulation, chemoresistance(+);cell autophagy(+);cell proliferation(+);apoptosis process(-);PI3K/AKT signaling pathway(+);macrophage polarization(+); PMID 34715254
- CBX7 (chromobox 7): Lung adenocarcinoma, ceRNA(miR-181), cell proliferation(+);cell migration(+); PMID 32201260
- CCND1 (cyclin D1): Prostate cancer, ceRNA(miR-503), cell proliferation(+); PMID 29571017
- CTNNB1 (catenin beta 1): Urinary bladder cancer, cell proliferation(+);cell migration(+);cell cycle(+);WNT/beta-catenin signaling pathway(-); PMID 30527358
- ELAVL1 (ELAV like RNA binding protein 1): Nasopharynx carcinoma, ceRNA(miR-514a-5p), cell proliferation(+);cell migration(+); PMID 32370736
- ELK1 (ETS transcription factor ELK1): Urinary bladder cancer, sponge, cell growth(+);cell invasion(+);cell migration(+); PMID 32898531
- FAIM2 (Fas apoptotic inhibitory molecule 2): Non-small cell lung cancer, ceRNA(miR-193b), cancer progression(+); Lung cancer, cell proliferation(+);cell migration(+);cell invasion(+);apoptosis process(-); PMID 29131440, 27666964
- GALNT7 (polypeptide N-acetylgalactosaminyltransferase 7): Colorectal cancer, ceRNA(miR-34a), PI3K/AKT/mTOR signaling pathway(+);cancer progression(+);cell proliferation(+);cell metastasis(+); PMID 29970122
- GLI3 (GLI family zinc finger 3): Nasopharynx carcinoma, ceRNA(miR-140-5p), cell proliferation(+);apoptosis process(-); PMID 31944163
- MMP2 (matrix metallopeptidase 2): Non-small cell lung cancer, chemoresistance(-);cell migration(+);cell invasion(+);PI3K/AKT signaling pathway(+); PMID 31486493
- MMP7 (matrix metallopeptidase 7): Non-small cell lung cancer, chemoresistance(-);cell migration(+);cell invasion(+);PI3K/AKT signaling pathway(+); PMID 31486493
- MMP9 (matrix metallopeptidase 9): Non-small cell lung cancer, chemoresistance(-);cell migration(+);cell invasion(+);PI3K/AKT signaling pathway(+); PMID 31486493
- N-cadherin: Cervical cancer, cell proliferation(+);cell invasion(+); PMID 31773679
- PAK4 (p21 (RAC1) activated kinase 4): Cervical cancer, ceRNA(miR-485), cell proliferation(+);cell invasion(+);cell migration(+);apoptosis process(-); PMID 32158221
- PI3KR3: Melanoma, ceRNA(miR-9), cancer progression(+);cell proliferation(+);cell migration(+); PMID 32365219
- RBM19 (RNA binding motif protein 19): Non-small cell lung cancer, chemoresistance(+); PMID 31486493
- RPL4 (ribosomal protein L4): Hepatocellular carcinoma, cell proliferation(+);cell invasion(+);cell migration(+); Hepatocellular carcinoma, ceRNA(miR-122-5p), cell proliferation(+);cell migration(+);cell invasion(+); PMID 31545291
- SIRT1 (sirtuin 1): Diabetic retinopathy, interact with miR, cancer progression(-); PMID 31056258
- STAT2 (signal transducer and activator of transcription 2): Neuroblastoma, ceRNA(miR-653-5p), cell proliferation(+);cell migration(+);cell invasion(+);epithelial to mesenchymal transition(+); Neuroblastoma, ceRNA(miR-653-5p), cancer progression(+); PMID 30623419
- SYVN1 (synoviolin 1): Osteoarthritis, ceRNA(miR-34a-5p), cell proliferation(+);apoptosis process(-);cell autophagy(-); PMID 32066502
- Vimentin: Cervical cancer, cell proliferation(+);cell invasion(+); PMID 31773679
- WNT2B (Wnt family member 2B): Prostate cancer, ceRNA(miR-324-3p), cancer progression(+);epithelial to mesenchymal transition(+); Prostate cancer, ceRNA(miR-324-3p), cell proliferation(+);cell invasion(+);epithelial to mesenchymal transition(+); PMID 31324390
- XBP1 (X-box binding protein 1): Diabetic retinopathy, ceRNA(miR-34a-5p), angiogenesis(-); PMID 33600866

Negatively regulated targets (17):
- RBM5 (RNA binding motif protein 5): Hepatocellular carcinoma, transcriptional regulation, cell invasion(+);cell migration(+);tumorigenesis(+); PMID 31298322
- CDKN2B (cyclin dependent kinase inhibitor 2B): Gastric cancer, cell proliferation(+);apoptosis process(-); PMID 29131253
- miR-181: Lung adenocarcinoma, cell proliferation(-);cell migration(-); PMID 32201260
- TP53 (tumor protein p53): Osteosarcoma, interact with protein, cell proliferation(+);cell invasion(-); Osteosarcoma, DNMT1, cell proliferation(+);apoptosis process(+); PMID 31114984
- CDKN2A (cyclin dependent kinase inhibitor 2A): Gastric cancer, cell proliferation(+);apoptosis process(-); PMID 29131253
- miR-34a-5p: Breast cancer, glycolysis(+); PMID 31897328
- MIR186 (microRNA 186): Breast cancer, sponge, cancer progression(+); PMID 30536320
- MIR193B (microRNA 193b): Lung cancer, sponse, cell proliferation;cell invasion;cell metastasis;apoptosis process; PMID 30417217
- miR-485-5p: Gastric cancer, transcriptional regulation, cancer progression(+); PMID 34512753
- MIR381 (microRNA 381): Breast cancer, sponge, cell proliferation(+);cell invasion(+); PMID 31378900
- EZH2 (enhancer of zeste 2 polycomb repressive complex 2 subunit): Cervical cancer, colony formation(+); PMID 32275170
- miR-5059: Glioblastoma, sponge, cancer progression(+);cell growth(+); PMID 29360452
- miR-324-3p: Prostate cancer, sponge, cancer progression(+);epithelial to mesenchymal transition(+); PMID 31324390
- E-cadherin: Cervical cancer, cell proliferation(+);cell invasion(+); PMID 31773679
- MIR34A (microRNA 34a): Breast cancer, sponge, tumorigenesis(+); Gastric cancer, transcriptional regulation, cell migration(+);cell invasion(+);apoptosis process(-); Gastric cancer, cell migration(+);cell invasion(+); Breast cancer, sponge, tumorigenesis(+);cancer progression(+); PMID 31132353, 31814518
- miR-122-5p: Hepatocellular carcinoma, cell proliferation(+);cell invasion(+);cell migration(+); PMID 31545291
- MIR425 (microRNA 425): Hepatocellular carcinoma, sponge, WNT/beta-catenin signaling pathway(+);cell metastasis(+); Hepatocellular carcinoma, sponge, cell proliferation(+);cell migration(+);cell invasion(+); PMID 31478234

Targets reported both ways (2):
- BDNF (brain derived neurotrophic factor): Thyroid cancer, cell proliferation(+);apoptosis process(+); Thyroid cancer, cell proliferation(+);apoptosis process(-); PMID 31210313
- DKK1 (dickkopf Wnt signaling pathway inhibitor 1): Cervical cancer, epigenetically silence, cancer progression(+); Cervical cancer, WNT/beta-catenin signaling pathway(+); PMID 32275170
